Organism: Homo sapiens
Source: Harmonizome dataset GO Biological Process Annotations
Set type: biological process
Association: gene-biological process associations from curated gene annotations
Measurement: association by literature curation

Genes (13):
- NGFR (nerve growth factor receptor)
- SMO (smoothened, frizzled class receptor)
- CDH3 (cadherin 3)
- SMAD4 (SMAD family member 4)
- FST (follistatin)
- GAL (galanin and GMAP prepropeptide)
- HPSE (heparanase)
- TGFB2 (transforming growth factor beta 2)
- MSX2 (msh homeobox 2)
- KRT17 (keratin 17)
- TNF (tumor necrosis factor)
- WNT10B (Wnt family member 10B)
- TRADD (TNFRSF1A associated via death domain)

Gene list: regulation of hair follicle development
Any process that modulates the frequency, rate or extent of hair follicle development. (Gene Ontology, GO_0051797)
Link: http://amigo.geneontology.org/amigo/term/GO:0051797
